Viral_Zafrakas07_75genes
Homo sapiens, GeneSigDB

Table IV. Down-regulated genes and ESTs in 15 out of 16 comparisons.

Tissue: Viral
Study organism: Human
Platform: affy_U133A
Source paper: PMID 18288381, Table41

Genes (53):
ADAMTS9, ADK, ANK3, ANLN, APOBEC3B, BIRC5, BUB1B, C1QBP, CCNB2, CCNE2, CDC20, CENPA, CKAP2, DDR1, DSP, EZH2, FBLN1, FBXO5, GCSH, GGH, GJA4, GPM6B, H2AX, H2BC9, HEY2,
ID1, KPNA2, LSM4, MAD2L1, MDK, MEST, MYO6, NASP, NREP, OLFM1, PAICS, PAIP1, PCNA, PGRMC1, PLPP1, PMAIP1, PRC1, PTTG1, RACGAP1, RFC3, SH3YL1, SLC1A1, TFPI2, TIMM17A, TNC,
TST, TTK, TUBG1
